Structure: scolopidial cilium
Species: Drosophila melanogaster
Database: Alliance of Genome Resources curated wild-type expression
Description: Non-motile cilium at the distal end of the dendrite of a scolopidial neuron.
Identifier: FBbt:00005763
Parent terms: is a cell component; part of scolopidial dendrite

Genes expressed here (8):
- nompC (no mechanoreceptor potential C): (pupal stage, immunohistochemistry) PMID:24068974
- twy (twitchy): (adult stage, in situ reporter) PMID:36669498; (adult stage, immunohistochemistry) PMID:36669498; 2 more
- Cep290 (Centrosomal protein 290kDa): (adult stage, in situ reporter) PMID:25447994
- Ubr3 (Ubr3 ubiquitin ligase): (pupal stage, immunohistochemistry) PMID:27331610
- Cep89 (Centrosomal protein 89kDa): (adult stage, immunohistochemistry) PMID:36669498; (adult stage, in situ reporter) PMID:36669498; 2 more
- iav (inactive): (pupal stage, immunohistochemistry) PMID:24068974
- Cep164 (centrosomal protein 164): (pupal stage, immunohistochemistry) PMID:36669498; (pupal stage, in situ reporter) PMID:36669498; 2 more
- Girdin (girdin): (pharate adult stage P11(ii), in situ reporter) PMID:26058848; (pharate adult stage P13, in situ reporter) PMID:26058848; 11 more
